Organism: Drosophila melanogaster
Source: TransmiR v3, ChIP-seq

Level 1: binding at a predicted promoter (33):
dme-mir-4962, dme-mir-1005, dme-mir-2b-1, dme-mir-4954, dme-mir-375, dme-mir-965, dme-mir-34, dme-mir-2535b, dme-mir-4969, dme-mir-1007, dme-mir-4944, dme-mir-4984, dme-mir-9375, dme-mir-4972, dme-mir-92b, dme-mir-4983, dme-mir-184, dme-mir-999, dme-bantam, dme-mir-33, dme-mir-92a, dme-mir-2282, dme-mir-277, dme-mir-10404, dme-mir-iab-4,
dme-mir-2495, dme-mir-9384, dme-mir-2493, dme-mir-1001, dme-mir-317, dme-mir-193, dme-mir-3644, dme-mir-4950

Transcription factor: Utx (Utx histone demethylase)
